GO term: 3'-5' DNA/RNA helicase activity
Species: Rattus norvegicus
Database: Gene Ontology annotations
Description: Unwinding of a DNA/RNA duplex in the 3' to 5' direction, driven by ATP hydrolysis.
Identifier: GO:0033679
Synonyms: 3' to 5' DNA/RNA helicase activity; ATP-dependent 3' to 5' DNA/RNA helicase activity; ATP-dependent 3'-5' DNA/RNA helicase activity
Parent terms: is a DNA/RNA helicase activity
Aspect: molecular function
Evidence codes: IEA electronic annotation; ISO sequence orthology

Genes annotated directly (1):
- Dhx9 (DExH-box helicase 9): enables, IEA; ISO
